Gene set: PMC6070530-41398 2018 200 MOESM3 ESM.xlsx-regional Cluster PFC-MSC-age-bin 4 MSC
Species: Homo sapiens
Database: Enrichr library Rummagene transcription factors
Study: PMC6070530
Set type: gene sets mined from supplementary tables of open-access papers
Resource: https://rummagene.com/

Genes (99):
ABCA9, COL1A2, PSMB7, ASPN, TMEM100, TRAPPC4, LAMA2, PPP1CC, ACTG2, CFH, COL1A1, FAP, LSAMP, PROX1, BHLHE40, FOS, DUSP1, NR5A2, COLEC12, F13A1, PRICKLE2, NPNT, OLFM4, DDR2, PDE6B,
GARNL3, OMD, GLT8D2, PIK3R1, SLC22A8, PCOLCE, MPZL2, KERA, NID2, SLC47A2, BMP4, KCND2, SLC6A20, GLG1, SLC13A4, COL6A3, SFXN4, SLC6A13, STXBP5, RRP7BP, DPP6, SYT4, ALDH1A2, ARHGAP29, ITIH2,
ADAM12, LUM, GNAZ, OLFML1, BMP5, CREB3L2, BNC2, SERPIND1, GPR176, ANGPT2, CYP1B1, LRRC4C, MMRN1, OGN, OSR1, PCDH1, GJB2, NARS1, FMOD, CALHM5, YAP1, DLG2, GFRA2, MAT2A, EGFLAM,
COL3A1, C7, ISLR, DSP, IGF2, BMP6, SV2B, LYVE1, SSTR1, CALR, ZFP36, RRP7A, SYNGR3, MFAP4, SNCA, PGM5, CRABP2, NT5DC3, TTLL7, CLDN11, SLC22A6, NKIRAS1, SLC47A1, KDELR3
